microRNA set: somato-dendritic dopamine secretion (GO:0099123)
Species: Mus musculus
Database: miEAA, GO Annotations indirect mature

microRNAs (3):
- mmu-miR-24-3p
- mmu-miR-340-5p
- mmu-miR-362-5p
